# beta-lactam antibiotic catabolic process

Organism: Dictyostelium discoideum
Source: Gene Ontology annotations
Aspect: biological process
Evidence codes: IEA electronic annotation

The chemical reactions and pathways resulting in the breakdown of a beta-lactam antibiotic, any member of a class of natural or semisynthetic antibiotics whose characteristic feature is a strained, four-membered beta-lactam ring. They include the penicillins and many of the cephalosporins.

Genes annotated directly (1):
- DDB_G0267848 (beta-lactamase-type transpeptidase fold containing protein): involved in, IEA

Identifier: GO:0030655
Synonyms: beta-lactam antibiotic breakdown; beta-lactam antibiotic catabolism; beta-lactam antibiotic degradation
Parent terms: is a antibiotic catabolic process; is a lactam catabolic process
